zymogen granule membrane
Homo sapiens, Harmonizome dataset GO Cellular Component Annotations 2023

The lipid bilayer surrounding a zymogen granule. (Gene Ontology, GO_0042589)

Link: http://amigo.geneontology.org/amigo/term/GO:0042589
Set type: cellular component
Association: gene-cellular component associations from curated gene annotations
Measurement: association by literature curation

Genes (7):
- CUZD1 (CUB and zona pellucida like domains 1)
- DMBT1 (deleted in malignant brain tumors 1)
- GP2 (glycoprotein 2)
- SLC30A2 (solute carrier family 30 member 2)
- TMED10 (transmembrane p24 trafficking protein 10)
- TMED2 (transmembrane p24 trafficking protein 2)
- VAMP2 (vesicle associated membrane protein 2)
